Organism: Bos taurus
Source: Gene Ontology annotations
Aspect: biological process
Evidence codes: IEA electronic annotation

Genes annotated directly (1):
- PKD1 (polycystin 1, transient receptor potential channel interacting): involved in, IEA

GO term: metanephric proximal tubule development
The process whose specific outcome is the progression of the metanephric proximal tubule over time, from its formation to the mature structure. The metanephric proximal tubule is a metanephric nephron tubule that connects Bowman's capsule to the descending thin limb of the loop of Henle in the metanephros. It has a brush border epithelial morphology.
Identifier: GO:0072237
Parent terms: is a proximal tubule development; is a metanephric nephron tubule development
